Gene set: bmp15
Organism: Homo sapiens
Source: Harmonizome dataset GeneRIF Biological Term Annotations
Set type: biological term
Association: gene-biological term associations from literature-supported statements describing functions of genes
Measurement: association by literature curation
bone morphogenetic protein 15. The protein encoded by this gene is a member of the bone morphogenetic protein family which is part of the transforming growth factor-beta superfamily. The transforming growth factor-beta superfamily includes large families of growth and differentiation factors. It is thought that this protein may be involved in oocyte maturation and follicular development as a homodimer or by forming heterodimers with a related protein, Gdf9. Defects in this gene are the cause of ovarian dysgenesis 2.[provided by RefSeq, Sep 2009] (NCBI Entrez Gene Database, 9210)

Genes (10):
STAR BMP1 BMPR1B AMHR2 DCN BMP15 BMPR1A GDF9 GJA1 AMH
